Organism: Caenorhabditis elegans
Source: TargetScan Worm 6.2
Method: predicted from conserved seed matches in 3' UTRs; 8mer sites are usually the strongest, then 7mer-m8 and 7mer-A1

Predicted targets with a conserved site (48):
- nex-1 (Annexin)
- pmpl-1 (UPF0057 membrane protein F47B7.1)
- npr-16 (G-protein coupled receptors family 1 profile domain-containing protein)
- gfi-2 (ANK_REP_REGION domain-containing protein)
- dpy-11 (Thioredoxin-related transmembrane protein 1)
- serp-1.1 (Stress-associated endoplasmic reticulum protein 2)
- ttx-1 (Homeobox protein ttx-1)
- btbd-10 (BTB domain-containing protein)
- zfp-1 (Zinc finger protein zfp-1)
- unc-32 (V-type proton ATPase 116 kDa subunit a 1)
- tmem-184 (Transmembrane protein 184B)
- let-49 (Mediator of RNA polymerase II transcription subunit 7)
- arx-2 (Actin-related protein 2)
- ncx-2 (Calx-beta domain-containing protein;Sodium/calcium exchanger membrane region domain-containing protein)
- kin-20 (Casein kinase I isoform delta)
- erp-44.3 (Thioredoxin domain-containing protein)
- gmeb-2 (SAND domain-containing protein)
- cls-3 (Protein CLASP-3)
- gei-13 (Gex-3-interacting protein 13)
- maco-1 (Macoilin)
- ida-1 (Receptor-type tyrosine-protein phosphatase-like ida-1)
- flp-10 (FMRF-Like Peptide)
- lgg-2 (Protein lgg;Protein lgg-2)
- T15B7.1 (Fibrinogen C-terminal domain-containing protein)
- art-1 (putative very-long-chain enoyl-CoA reductase art-1)
- K02F3.2 (putative calcium-binding mitochondrial carrier K02F3.2)
- F58D5.5 (uncharacterized protein)
- icd-1 (Transcription factor BTF3 homolog)
- ret-1 (Reticulon-like protein)
- rin-1 (Protein kinase domain-containing protein;Protein sprint;Rab-GAP TBC domain-containing protein;SH2 domain-containing protein;TLDc domain-containing protein;VPS9 domain-containing protein)
- F49E2.5 (Nucleolar protein 16;Translation initiation factor IF-2)
- unc-16 (JNK-interacting protein)
- mafr-1 (Repressor of RNA polymerase III transcription MAF1)
- ptrn-1 (Patronin (microtubule-binding protein) homolog)
- trpp-9 (Trafficking protein particle complex subunit 9)
- M106.3 (Prostaglandin reductase 2)
- ippk-1 (Inositol-pentakisphosphate 2-kinase)
- F52G3.1 (BAT2 N-terminal domain-containing protein)
- rps-3A (Small ribosomal subunit protein eS1)
- dmsr-7 (G-protein coupled receptors family 1 profile domain-containing protein)
- rskn-2 (Putative ribosomal protein S6 kinase alpha-2;Ribosomal protein S6 kinase)
- flcn-1 (Folliculin;Folliculin DENN domain-containing protein;UDENN FLCN/SMCR8-type domain-containing protein)
- mbk-2 (Dual specificity tyrosine-phosphorylation-regulated kinase mbk-2)
- hrg-14 (MFS domain-containing protein)
- C03A3.2 (Transmembrane protein 104 homolog)
- F18G5.6 (Ovule protein)
- W06A7.4 (Transmembrane protein 144)
- F58G11.4 (MFS domain-containing protein)

microRNA family (representative): cel-miR-4807
